cellular response to heparin
Gallus gallus, Gene Ontology annotations

Any process that results in a change in state or activity of a cell (in terms of movement, secretion, enzyme production, gene expression, etc.) as a result of a heparin stimulus.

Identifier: GO:0071504
Parent terms: is a response to heparin; is a cellular response to nitrogen compound; is a cellular response to oxygen-containing compound
Aspect: biological process
Evidence codes: IEA electronic annotation

Genes annotated directly (2):
- SLIT2 (slit guidance ligand 2): involved in, IEA
- SOX9 (SRY-box 9): involved in, IEA
